Organism: Mus musculus
Source: Enrichr library MGI Mammalian Phenotype Level 4 2024
Set type: genes associated with a phenotype
Resource: http://www.informatics.jax.org/

Genes (13):
Atm, Col1a1, Flt4, Fstl3, Leprot, Neil1, Npr3, Pparg, Pyy, Scg5, Slc32a1, Smtn, Tgfa

Gene set: Abnormal Adipose Tissue Distribution MP:0000013
